# oxidoreductase activity, acting on the aldehyde or oxo group of donors, NAD or NADP as acceptor

Organism: Xenopus tropicalis
Source: Gene Ontology annotations
Aspect: molecular function
Evidence codes: IEA electronic annotation

Catalysis of an oxidation-reduction (redox) reaction in which an aldehyde or ketone (oxo) group acts as a hydrogen or electron donor and reduces NAD or NADP.

Genes annotated directly: enables, IEA (8):
aldh16a1, aldh3a2, aldh3b1, aldh3b4, aldh4a1, far1, gapdh, htatip2

Further genes annotated to more specific terms (13):
- aldh2 (aldehyde dehydrogenase 2 family member)
- aldh1a2 (aldehyde dehydrogenase 1 family member A2)
- aldh1a1 (aldehyde dehydrogenase 1 family member A1)
- aldh5a1 (aldehyde dehydrogenase 5 family member A1)
- aldh1l2 (aldehyde dehydrogenase 1 family member L2)
- aldh1l1 (aldehyde dehydrogenase 1 family member L1)
- aldh1b1 (aldehyde dehydrogenase 1 family member B1)
- aldh1a3 (aldehyde dehydrogenase 1 family member A3)
- aldh9a1 (aldehyde dehydrogenase 9 family member A1)
- aldh6a1 (aldehyde dehydrogenase 6 family member A1)
- aldh7a1 (aldehyde dehydrogenase 7 family member A1)
- aldh8a1 (aldehyde dehydrogenase 8 family member A1)
- aldh18a1 (aldehyde dehydrogenase 18 family member A1)

Identifier: GO:0016620
Parent terms: is a oxidoreductase activity, acting on the aldehyde or oxo group of donors
Child terms with annotated genes: 3-chloroallyl aldehyde dehydrogenase activity (1); aldehyde dehydrogenase [NAD(P)+] activity (16); glutamate-5-semialdehyde dehydrogenase (NADP+) activity (1); methylmalonate-semialdehyde dehydrogenase (acylating, NAD+) activity (1); succinate-semialdehyde dehydrogenase [NAD(P)+] activity (1); glyceraldehyde-3-phosphate dehydrogenase (phosphorylating, [NAD(P)+] ) activity (1); alcohol-forming very long-chain fatty acyl-CoA reductase (NADP+) activity (1); alcohol-forming long-chain fatty acyl-CoA reductase (NADP+) activity (1)
